immortalization
Homo sapiens, Harmonizome dataset GeneRIF Biological Term Annotations

Set type: biological term
Association: gene-biological term associations from literature-supported statements describing functions of genes
Measurement: association by literature curation

Genes (40):
AURKA, BIRC5, BRCA1, CDKN2A, CDKN2B, CSF1R, CTBP1, CTNNB1, DOT1L, DYRK1A, EGFR, EHMT2, ESRRA, HSPA9, IGFBP3, IRF5, IRF7, ITGA2, ITGA6, ITGB4, KLB, MECOM, MIR150, MIR155, MIR296,
MIR31, MYC, NFKB1, PBX1, PTGS2, PTH1R, PTHLH, RB1, RHOA, SP1, TADA3, TERT, TP53, UBE3A, YAP1
